Organism: Homo sapiens
Source: miEAA, NPInter mature

microRNAs (3):
hsa-miR-452-3p, hsa-miR-466, hsa-miR-612

microRNA set: PGPEP1
